Transcription factor: gsb (gooseberry)
Organism: Drosophila melanogaster
Source: TFLink, small-scale evidence

Targets (1):
- gsb (gooseberry): DNase I footprinting,electrophoretic mobility shift assay,inferred by curator [ORegAnno,REDfly]; PMID 20965965, 7906390, 26578589, 8670876
